GO term: apyrase activity
Species: Bos taurus
Database: Gene Ontology annotations
Description: Catalysis of the reaction: a ribonucleoside 5'-triphosphate + 2 H2O = a ribonucleoside 5'-phosphate + 2 phosphate. This reaction consists of two distinct successive phosphate-releasing steps, with NDPs as intermediates. Apyrases are active against both di- and triphosphate nucleotides (NDPs and NTPs) and hydrolyze NTPs to nucleotide monophosphates (NMPs).
Identifier: GO:0004050
Parent terms: is a pyrophosphatase activity
Aspect: molecular function
Evidence codes: IEA electronic annotation; ISS sequence or structural similarity

Genes annotated directly (4):
- ENTPD8 (ectonucleoside triphosphate diphosphohydrolase 8): enables, IEA; ISS
- ENTPD3 (ectonucleoside triphosphate diphosphohydrolase 3): enables, IEA
- ENTPD2 (ectonucleoside triphosphate diphosphohydrolase 2): enables, IEA
- ENTPD1 (ectonucleoside triphosphate diphosphohydrolase 1): enables, IEA; ISS
